# FLI1 (Fli-1 proto-oncogene, ETS transcription factor) (part 7 of 10)

Organism: Homo sapiens
Source: GTRD 20.06
Method: at least one ChIP-seq meta-cluster of the factor in the promoter, -1000 to +100 bp from the transcription start site

Bound genes, continued:
AC093503.2 LINC01684 EFHD1 LMNB1 UBTF ENSG00000259348 SUMO1 PDXP ENSG00000279004 SCP2 CD19 AC055811.1 RBM39 ZNF829 RPL26P20 RPLP0P2 BMF DENND3 DNAJC10 SLC22A4 STK26 FAM157D PPP1R15A RNA5-8SP2 TGFA-IT1
CCDC12 YPEL1 ENSG00000203588 ENSG00000227953 RPS6P8 ENSG00000227766 SMARCB1 KCNK5 RNU6-8 TMEM51-AS2 AL133492.1 NFKB1 GDPD5 LOC102723536 WDR46 ENSG00000227243 BCL7B CSK ENSG00000229672 CNOT6L TRBV6-5 ASF1A KCNK10 BCAN MYCBPAP
AL137027.1 GIPC1 AJM1 DUX4L34 RPS11 TBC1D10C C17orf107 SRSF6 ENSG00000267322 ACY1 TP53I13 ZBTB21 ENSG00000254131 CREB5 MYOM1 SOX21-AS1 SLC25A30 ZNF519 OOEP-AS1 PRDM11 AC243547.2 CYP3A7 BABAM1 RPS7 PMEPA1
BTG2-DT TRAPPC11 ORC5 MYCNOS GLCE ENSG00000263013 NUFIP1 ENSG00000280485 ZNF445 RAB14 ENSG00000259709 CMC2 MT-TV ENSG00000261471 KRT18P38 WDR87 ITGA9 TOP3A POMC TRIM9 CREG1 SWI5 RBM34 FCER1A CCKBR
TMEM219 PCBP4 C8orf34 RN7SKP148 NAALAD2 RGR TANAR INPPL1 PHAX MAP3K12 CNNM3 FUNDC2 ENSG00000277732 SIRPB3P UNKL-AS1 XIAP LINC01229 HRC PAICS ENSG00000251583 CYTH4 NUDCD2 ENSG00000271495 ENSG00000229922 SPRR2F
ENSG00000253364 HIST2H2AA3 LAMC3 AC093010.3 ENSG00000232947 CALHM4 LINC01629 ENSG00000232546 AP000919.4 GTF2H2C ENSG00000204434 YWHAG FOCAD GDAP2 FAM151B-DT PPT1 PPFIBP2 RNU1-103P FNDC5 LOC105371899 PSME1 ENSG00000280050 NDUFAF6 SLC12A2-DT COX17
ODF2L NEUROD2 LRIT1 TMPRSS13 LELP1 AL133387.1 CFAP97D1 ENSG00000282897 XPR1 MIR3665 TIALD ENTPD8 ENSG00000260498 SIGLEC12 NCSTN UQCC4 INO80E ENSG00000267395 LOC101928107 MATN4 KDM4B PIK3C3 HPGD NUBPL ZNF677
SS18L2 AC010907.1 SIN3B ELANE AL133297.1 ADA ARL14EPL FBXO10 IPO8 LOXHD1 USP9X TBC1D22A AP003555.2 LOC100996696 RNU6-75P TTC28 RPL5P11 ZNF341 LRRC3 LINC03065 MUS81 PHLDA2 CTSS LOC101928525 ENO4
ENSG00000248019 RAD1 CRAT MMEL1-AS1 IFT22 CCDC144CP NOX3 CPSF6 RPS10P6 ENSG00000233751 COX15 MTRF1L ZNF606 ALDH3A1 PRR27 C19orf44 ENSG00000227205 C22orf39 ENSG00000255326 LOC124900188 AL136309.4 PNPLA3 AHCY SOAT2 SLC33A2
AC008878.4 LASP1 SELENOO KTN1-AS1 MIR1180 H2AZ1 ENSG00000228015 NANP AC010519.1 SPARC SNORA73A AC084018.1 MIR26B PYCR2 PYGO2 ENSG00000265818 UBE2W ENSG00000246323 WWC2-AS2 ENSG00000251107 TMEM260 MIR4276 CSRP3 COL6A3 GPATCH8
SSR4 FEZF1-AS1 EIF2B3 MRM3 PPY WDR6 KRT18P58 ZNF770 MROH3P MIR4453HG RPS15A DLL1 LINC00343 SUGT1P4-STRA6LP-CCDC180 MCM4 AL500522.1 ENSG00000227938 ENSG00000278531 TMEM217 FETUB ARHGAP45 AL591222.1 PDZD2 MAGI2-AS2 GRK5-AS1
PHC3 AHCYP4 RESF1 LINC02418 TPM3P9 DDX11L10 TUBB8 SNORA36C ENSG00000283618 ZNF76 SOCS1 FMNL3 SNHG26 SH2B2 LOC124906148 ATG4B QSOX1 PHRF1 FAM240B POC1B-GALNT4 RDH10 SNX2P1 ENSG00000256984 SSUH2 ENSG00000270228
TMC6 NT5C DHRS7 P2RX4 ENSG00000233557 ENSG00000228327 SGIP1 ENSG00000259346 GSE1 ENSG00000225039 AC140725.1 BAG5 AC026355.3 SUGP1 ENSG00000277766 HEATR5A MIR4489 ENSG00000280122 POLR2B RN7SL653P TRMT13 RHOC ENSG00000266013 SPRYD3 CEP83
HSPE1-MOB4 TREML2 ENSG00000280394 ELN ENSG00000279073 ENSG00000226386 CRABP2 RAPGEF6 ENSG00000224861 ZNF552 ITPK1-AS1 ENSG00000257252 CCDC57 YARS2 INSRR LOC100288073 AC009716.1 BOP1 MRGPRE C1QL3 HSD3B7 ILDR1 AL357874.2 KCNJ1 CCDC154
SURF1 ATP6V1G1P2 SYNJ2 CARD8 ALX4 GNL2 MRPS30-DT KCTD12 RAPGEF4 RN7SKP68 JDP2 ASS1 CTPS2 ANXA2 ASCL5 AL445531.1 CDK7 SIGLEC9 UPK3A CHCHD2 RPS8P6 MS4A13 LOC285638 ENSG00000279673 LKAAEAR1
PRMT8 CCN6 AC012409.4 ADAM18 RNA5SP23 AP000893.2 AL049539.1 DTL RF02164 GYPC TMEM238L LOC124909446 TCEA3 ENSG00000231034 NCOA1 NOL12 ELMOD3 ATOH1 PARLP2 TMEM51-AS1 PLCB3 METTL3 TOP6BL PTP4A1 DNAAF1
SERPINE1 ENSG00000255292 MBOAT7 LOC100996660 AP000347.2 DFFBP1 PHKA1 AURKC RPL32P3 C19orf38 ENSG00000236200 ENSG00000270739 RBM22P12 USPL1 AC133919.2 GRM4 C8orf82 ACMSD TRMT6 STX5 ANKRD40CL ENSG00000188765 SETD1A H2BC10 ACRP1
TWF2 MYH10 ENSG00000204183 AIG1P1 RNA5SP152 RNA5SP245 TRO LYPLA2 WDFY1 VN1R57P ENSG00000271220 AC108025.1 LOC105375523 TBC1D22B H2AC13 GIN1 DNAAF11 MPC2 AC023034.1 RN7SKP136 LNC-LBCS ENSG00000269755 ALKBH1 FADS3 FAM240C
ISYNA1 ERICH6 AL355490.2 LEPR CDV3 ELMOD1 ENSG00000249808 SORD2P UBE2Q2P13 BAX AP003900.1 AGPAT1 FZD5 METTL16 ENSG00000277108 COX7B MROH6 STUB1-DT SCAMP5 CCNG2 MARCHF7 ZNF148 ENSG00000252425 WDR41 CDKN3
DHX35 TNIK MTATP6P21 MICALL2 C16orf95 MIR625 FTCDNL1 ECT2L ITFG1 GNAI1 ACOT2 TACR1-AS1 ENSG00000250332 KITLG HAUS7 STON1 GPX1 NICN1 ZNF30 ENSG00000136315 ENSG00000232063 ZFPM1 ENSG00000279605 TMEM65 FBP1
ENSG00000233036 ZNF146 LGALS9C FAM131B-AS2 ANOS1 AP001056.1 ENSG00000229704 ENSG00000253299 NMT1 NXF1 SEMA3C PNMA2 MED6 TMEM44 PDLIM5 DAAM1 SMKR1 AC016907.2 VPS37A ASF1B AC060234.3 GRM6 MLEC CYP1B1-AS1 TRAJ26
SNORA9 ENSG00000267280 RCHY1 TNRC6B ENSG00000234262 CTAGE13P CACFD1 LINC02014 CKMT2-AS1 LOC105369728 LOC124900307 RN7SKP110 P4HA2 WASHC2C C12orf57 GRIN2D TRDJ1 ENSG00000272677 CCDC198 EI24P1 AC079384.1 TTC39C MEX3B RPL21P92 FLVCR1-DT
CCDC87 PDCD4 LINC00620 COX7A2 ASPHD2 ENSG00000230051 ROPN1L CFAP92 AP003471.1 MLH1 IL1RAP ENSG00000231328 ENSG00000224579 PRH1-PRR4 WDR1 MIR4525 CEBPZOS KCNK16 SNORD57 MAP1B AC010487.3 PDCD6IPP2 KRT18P23 IL6R CROCCP2
C1QTNF2 ENSG00000237118 ENSG00000259773 ALDH3B1 ZNF587B SSPN AC104389.5 PYROXD1 FAM120B RPSAP54 ENSG00000234232 TAF7L ENSG00000229473 AC018926.1 ENSG00000272053 LOC100420880 LINC00457 SLC6A6 SLC71A1 ANKRD39 FOXC1 XDH SIRT5 FZD7 UBE2J1
ENSG00000267340 ENSG00000262539 C1orf167 ENSG00000253445 SUGT1P3 SRGN NRARP ENSG00000255663 KRT87P RPL8 RECQL5 SPAAR AC073896.4 MIR1228 NGRN PIGO GPR174 DLGAP1-AS5 FLJ46284 AC007250.1 LOC105370947 AL049795.2 LOC105372424 FAXC RN7SL644P
MAN1B1-DT DRC2 ENSG00000236080 AL355297.3 AC112693.3 MAB21L4 ENSG00000259275 ARF3 AC010223.1 SYPL1P2 LOC124902828 MTND6P17 FLT1P1 GRM7 MRPL33 SNAPIN ENSG00000257723 AC020922.3 TAF9 PPM1K ZCCHC14 ENSG00000278009 ALG5 ACTL6A PGBD5
LINC00487 GLS LINC00892 MIR6813 PNKP TBL1XR1 RHOT1P1 EMP3 AL133499.1 ENSG00000257065 RAET1G RN7SL471P LOC100287355 AGXT2 EFEMP2 DNAJC5 ELL2 CEP20 TRANK1 TIFA SNHG4 ELOVL2 MCM3AP MRPL27 MARVELD1
OR6S1 RNA5SP243 FOXD3-AS1 AC009487.1 AC011518.1 TMPRSS11BNL NT5E LOC102724159 ATP6V0D1-DT RBM28 DUSP3 KLHDC8A ENSG00000225226 SLC25A45 RNU1-19P PTGIS GEN1 CCDC47 AC104662.2 FAM43B PRR36 ARPC1A LOC100422526 KNDC1 MIR23B
POLR1E AF129408.1 HLA-F RN7SL341P GJD4-AS1 JAKMIP1 ENSG00000276949 LOC100288637 ENSG00000275017 ENSG00000280302 STRN ENSG00000234502 LOC100288172 C6orf52 HFM1 RNU6-682P HSD17B6 CREG2 ENSG00000231922 AC078846.1 LINC01929 LINC00347 ZNF408 MAPK8IP2 LINC00670
ZFP36L2 CAMKK2 PHC2 AC002401.3 OGDH AL355810.1 DEDD2 SNAI3 PHTF1 ENSG00000254286 VSIG10L RAD9B RPS15P2 LILRA1 ENSG00000253173 ATAD3B AC004691.1 ENSG00000261045 ZNF253 ENSG00000250377 GDPD3 ENSG00000249741 NPEPPSP1 TPPP2 THAP12P3
MIR6810 MIR6881 LBHD2 XPNPEP1 ENSG00000228184 ENSG00000224324 AL390763.1 ATP2B2 GDF15 ENSG00000238344 SLC25A47 MRI1 DCLRE1C ENSG00000258082 ZEB1-AS1 PHACTR2 ELOBP4 DLG1-AS1 LINC02908 ENSG00000234062 ITGB1BP1 SNORA5C AL355607.1 KRT18P21 MAMDC4
LINC02003 ENSG00000251079 ENSG00000226036 MCM6 BAIAP2L2 ENSG00000267149 ENSG00000223650 MIR6749 ENSG00000228956 SPTB MTND5P1 PDCL2 AC100778.3 ENSG00000274717 MIR499B DGKH POU2AF3 RNY4 AC004908.2 MBD3 CEP135 COLEC11 AC120042.1 SYNGAP1 TBCA
ENSG00000279172 ENSG00000259467 RPL26 IRX4 PDIA4 ENSG00000226954 ERCC4 LCN6 HADHB ERMP1 PABPC5-AS1 DKK4 ARAP3 KLF14 NCDN LINC00856 GPR27 NNAT SLC46A3 COX8C AC067930.1 RPS12P28 NUDT16L2P DENND6A GVQW3
SLC8A2 BEST3 ENSG00000225496 PSMB5 KRT89P ENSG00000230952 KPRP ENSG00000261522 RERGL CRTC3-AS1 MIR3945 LOC124902923 DNAAF10 ENSG00000213159 AC011840.3 NAMPT RNVU1-2 AC005332.4 HIPK3 ZNF181 CC2D2A PIK3R6 BTBD10 LINC00671 ENSG00000215105
EIF2B1 AC006116.7 NLE1 ENSG00000250257 C17orf75 RPS29P10 ENSG00000269590 NUP98 METTL13 RNU6-1031P AC011005.4 KRT8P10 DSCR8 ENSG00000224629 CAND2 IDI2-AS1 ACAD11 FOXP2 ENSG00000270811 PCDHGA8 IL20 ENSG00000245910 ENSG00000227313 SLFN5 AC007922.3
ENSG00000281881 IGLV2-8 PCDHA11 RASSF3 PMAIP1 ENSG00000237892 COQ2 MTRR LRRC37A15P CPEB3 NOTCH1 RNF125 WDHD1 LINC02104 ENSG00000246203 GAR1 P4HA2-AS1 ENSG00000240435 MIR576 ENSG00000231584 AC010335.1 SLC36A1 MLYCD AC103739.2 ENSG00000253383
AL352984.1 TTLL11-IT1 MIR3196 SLC1A3-AS1 PCDH10-DT AL589843.1 AL162724.1 TRAF6 AC004771.4 CAPN9 ADAR NUP160 ENSG00000203709 ZNF43 PHB1P9 ENSG00000258785 RASSF3-AS1 DAZL GPR156 ENSG00000279988 RN7SL4P SERTAD2 KATNAL2 MIR5003 DLEU2
CRIPTO RPL36P15 UTS2 ZBTB3 AC010761.2 CFAP418 KRTCAP2 ELFN1-AS1 ENSG00000267120 ENSG00000237163 SEMA3A ADAM11 ENSG00000250938 FZD2 PEBP1 LOC105378066 UBB MSH2 MIR924HG ENSG00000225979 LOC122526780 ZNF506 ENSG00000259357 RMI1 ESYT1
SNORD35B HYAL3 MT2A AL450306.1 LAMP2 DRD1 MIR4677 VCL CEMIP2 OGT TUBGCP3 LINC02261 ENSG00000229608 SUB1 DMRT2 AC005082.1 DIRC3 CHMP4A ENSG00000243193 FAM186B MSRA LINC01806 AP3B1 ENSG00000230289 ZNF37BP
BZW1-AS1 ENSG00000249253 TFAP2A IGLV1-36 RELT MAP2 ZNF512 BBOX1-AS1 RPL30P12 ENSG00000256632 KIAA0753 AC012462.2 PCBD1 ENSG00000181227 PRAC2 ENSG00000256248 ENSG00000259208 RAVER1 LINC01260 EDC3 MYH9 POLR3F HPDL LINC00254 RPL36P12
FBLN5 TRIDDENT CES5A ENSG00000280261 RUNX3 AC023825.2 AC092069.1 RUMY1 TNRC6C H1-5 FLJ30679 ISM1 RIPK2 RNU6-737P THUMPD3-AS1 TVP23B AC018521.3 AL162386.2 RASA4 ENSG00000221031 AC117383.1 NOTO USP15 MPI AP003680.1
ENSG00000237922 METTL14 ENSG00000256210 ENSG00000255166 PRICKLE3 PENK LMNB2 ENSG00000227747 PYGB MICU3 AGBL3 ENSG00000254924 IPO7 FLT1 RSF1 ZNF880 ZNF587 NPAS2 HMGN1P8 RSPH1-DT HOMER1 ARIH2 ENSG00000278964 HOXB5 CHMP1A
VGF KRIT1 RPS14 RNU6-1318P BRAT1 LINC01956 AKAP10 RPS17P7 SRC RNY4P30 MSL1 ZNF383 KRT7-AS TILRLS ENSG00000279694 ZDHHC1 TPI1P2 ENSG00000259569 ENSG00000250346 LINC03062 RFC4 FAM124A MGAT5 MIR339 MIR124-2
RPP14 GTF3C5 ADGRE5 EPRS1 MTCO1P53 AZIN2 ENSG00000260159 ZNF800 JPH2 MYOG PEMT PAX5 TTC16 ST6GAL1 ENSG00000263126 LINC01164 AC004528.1 OBI1 SYT2 LINC00477 ENSG00000259863 EEF1A1P21 SLAIN1 RPS27P30 NHEJ1
ENSG00000253549 UPB1 RPL7P18 TKT ENSG00000239544 PARP10 CCDC159 BUB1 EZR RN7SL619P ENSG00000279531 MIS12 USP37 AC121338.2 ABHD17B ENSG00000266994 MIR5699 STAT4-AS1 RNU7-134P ANGPTL2 ENSG00000280163 MTCL3 DNAH2 ZNF185 AC006116.9
ENSG00000186854 TDRD1 ENSG00000277830 RPS6P21 RNA5SP440 REEP3 ZNF107 ENSG00000219088 ASCC3 RAMP3 LINC01148 NAT16 DGKZ ENSG00000223476 AL121672.1 SLTM SF3B2 PRG2 RNU6-117P PLEKHF2 RPL31P5 RIMS1 APLNR ENSG00000245059 TMEM220-AS1
TP53BP1 ENSG00000233081 CSTF2 ENSG00000266673 ENSG00000257488 ENSG00000282968 ENSG00000261611 RHOBTB2 LRRC37A11P CRYZ SLIRP-OT1 RPS3AP44 AC106745.1 GGA2 ENSG00000261886 TMED10 LENEP MIR210HG UAP1L1 RN7SL344P UST ST20-MTHFS SGK3 AC011474.2 SNX13
NTSR2 AL132712.2 TRPM8 CECR2 ENSG00000229204 AC093904.4 LSAMP AC127024.2 AC015813.1 RTN2 ENSG00000226200 ATXN7L2 CYP4F32P EHD3 AMANZI ENSG00000230558 ENSG00000279140 ENSG00000270993 PLBD1 LOC107985222 OTOG AMFR RAB11FIP4 ZNF714 DRD4
ENSG00000157021 AHDC1 TMCC1 SPTBN5 ENSG00000280277 CARD9 LSM14B TNFRSF10B IRF3 ERV3-1 ENSG00000280377 ENSG00000178882 CFAP184 ARHGAP22 ENSG00000206976 AC008667.1 FAM204A TRABD FAM184A AL137856.1 ZNF837 ENSG00000239395 ANKRD11-DT RAB30 FHIP2B
KIAA1217 ENSG00000234692 FAM234A HOOK2 AL449423.1 SELENOW YAP1-DT CLEC3A ENSG00000064489 STIP1 ZNF692-DT ATP2C1 TRBV12-2 OTUD7A NEAT1 NXPH3 GYG1 GPN3 AC018495.1 AL157888.1 AL023881.1 ENSG00000214999 ENSG00000268957 RNF214 ABCB10
CATSPER1 GIMAP1-GIMAP5 CNN3 ENSG00000250115 AC092924.1 AC012070.1 MIR589 WDR11 C1orf74 MRPL22P1 ENSG00000255065 RALGPS2 AC020934.2 DYRK3 TMEM161B-DT ENSG00000279686 LOC101927434 SMIM22 ANKRD19P REM2 CYP24A1 MEST NFKB2 RN7SL296P SLITRK6
SCML4 TCERG1L PANK3 SPRYD7 SDAD1P4 ENSG00000250347 NID2 ENSG00000239626 APRT SIGLEC5 ENSG00000250243 TUFM CXADR PDZD11 BMPR1B AC010336.1 FZD8 FBXO34-AS1 TRIM62 C3orf18 CTAGE11P FAM237B ENSG00000224448 AC135012.1 SRD5A3-AS1
ENSG00000224043 MAP3K5-AS1 PRPF31 UBXN6 CTRB2 SSR2 PGAP1 UTP20 AC231533.1 FGFR1OP2 CENPO ENSG00000251105 ENSG00000228174 TTLL12 ITGB1-DT AC243585.2 SLC26A11 LAT2 AL031848.1 ENSG00000279629 ENSG00000232115 PRKAR2A-AS1 CUTC FOXA1 MIR4736
ENSG00000256825 PNMA8C ROR1 RHOJ ST8SIA6-AS1 ENSG00000141979 LUZP6 ENSG00000178734 ENSG00000227946 ZNF814 RNU6-1209P NPY1R LOC100996437 TRPC1 LDHB ZNF501 LYPD8 PRR4 POLR2K SLC14A1 EXOC3L4 TLN2 PRXL2AP1 RNU4ATAC ENSG00000271888
DHX33 HNRNPKP2 ASXL3 ZAR1L ENSG00000257582 LOC105374780 SSRP1 ZNF554 RPL27P1 TRAPPC2L ENSG00000248682 UPF3A PTPN12 CLK2 LINC00161 LINC02963 ENSG00000230641 NMB DPEP1 RPLP0 RAB4A JMJD1C ENSG00000249245 ENSG00000249359 ENSG00000197536
DVL3 ZNF428 ACOT6 ENSG00000226041 ENSG00000282413 GCLM ENSG00000279881 EPN2 CLK4 SLC25A20 LOC100131041 NOTCH2P1 ENSG00000278982 ENSG00000248840 SMCHD1 KCNMB3 AC015726.2 ENPP6 SYNCRIPP1 ENSG00000259570 ZNF705A GCGR ZNF844 RNU6-479P KCNA10
ENSG00000277072 CCP110 CASS4 LGI1 ZNF45 SNHG1 AL512506.1 ENSG00000278983 CIBAR2 DNM3-IT1 ALOX5 ENSG00000231079 ENSG00000280053 UTP23 HCN4 USP45 HOXB6 NASP KRTAP13-5P CIB4 LINC00839 PLSCR1 AC087362.2 LRRC74B ENSG00000242660
AC011456.1 LMF2 GUSB ZNF182 CIMAP1C ENSG00000254294 PPP1R12B JUND ZNF460-AS1 SMIM14 ENSG00000248161 ENSG00000233235 ENSG00000235352 KDM8 AC022081.1 ENSG00000255088 ENSG00000269968 SRI TAC1 KCNIP2 ZNF717 ENSG00000277878 ENSG00000215493 ENSG00000202099 ENSG00000280162
MIR31HG CCDC18 LRFN3 SPR PRRG3 DUSP6 ENSG00000258051 DDB1 SRPX CFDP1 PRELID1 DXO HSPA1B CLMP FGD6 KIN FZD1 LOC100129573 RIOX2 ENSG00000281641 ZNF571-AS1 ENSG00000255666 TBCC ZNF268 ENSG00000242756
TMEM82 ENSG00000225730 B4GAT1 DDHD1-DT WFDC5 UBR5 ENSG00000177337 MIR4802 BCL10 AL162400.1 SLC25A48 AC100778.2 LOC105369885 TIMP4 ENSG00000237668 LOC124905013 MT-TI MTND6P13 MIR219A2HG MIGA2 ENSG00000236165 AL390243.1 GABRQ PALM2AKAP2-AS1 LINC01347
ENSG00000232699 ZNG1E GAPDHS MRPL57P7 ENSG00000259641 TNS2-AS1 BRWD3 RASA2-IT1 ZNF860 ZNF34 MINDY3 RNU6-884P RNU6-463P ENSG00000269646 AC011726.3 GABPB1 PVRIG H3C4 IL12RB2 CSF3R MT-TE KLHL8 SEZ6L PDE1C MIR3181
FLT3 E2F7 TM9SF4 RNU6-436P C18orf32 AADACP1 H2BW2 AC022509.3 SNRPG RHOBTB1 POU5F1P3 MED13 KDM2B MEIG1 CD55 OSER1-DT ENSG00000239944 MAPK1 SH3TC2-DT ZNF629 DNPEP-AS1 AC084211.1 ENSG00000280554 ENSG00000261761 ENSG00000280351
PIGC AL137796.1 RAB6A RNA5SP319 GLYR1 ENSG00000231167 ABHD8 CHRDL1 TRPV3 CLYBL GM2A KPNA3 ENSG00000236018 RTP3 RAB29 AC126696.1 CBX3 KISS1 SEPTIN3 CLEC12A FARSA-AS1 ENSG00000248925 METTL25 ZNF541 MIR4634
PPP4R4 PPP1R3D ENSG00000283270 ZMYND15 SMYD3-AS1 AKR1B10 RNF7 GAB4 BCL7C AP4B1 PSMB3 SMARCE1P1 ENSG00000280222 HNRNPUL2-BSCL2 MIR181C PLOD2 TIRAP-AS1 GRIFIN TFAP2C ENSG00000004866 MIR574 SLC2A10 ENSG00000234534 YTHDF3 CPEB2
SFTPA1 SCTR-AS1 AC026124.1 AC122710.1 TMEM8B FBXL8 CCDC59 ENSG00000232389 UGGT1 ENSG00000223298 RNU6-481P ATAD2 AC023300.1 AC020743.2 MYL12A ADCYAP1 ENSG00000279983 TET1 ENSG00000265794 ENSG00000146521 GMDS-DT CA8 AC109927.2 EMX2OS AC016027.1
NAALADL2 RUFY3 MIR1295A AC116351.2 MIDEAS ENSG00000232702 AC099786.3 ZBTB8A POLR2F NOLC1 ENSG00000233246 UBAP2 TTC4 ABL1 ENSG00000279813 ZNF221 LOC107984195 LTBP2 SOCS7 LCN2 TLCD3A AC084871.1 FUS ZNF621 AL359764.1
IGLV3-25 SP110 MAEL RN7SL198P AMBRA1 KRTAP19-7 AIP PHOSPHO1 KPNA6 SFTPC B4GALNT2 TANGO2 JUN CCDC70 GNAT1 CHRNA4 AF131216.4 AC078850.2 MIR4472-1 ENSG00000214189 TSPAN15 TRIM13 ENSG00000241026 SSC4D FSTL5
KIF26B-AS1 NOP10 ENSG00000181741 RNU11 PTPDC1 FALEC ZCCHC10 FAM170B DMRT1 MR1 ENSG00000259059 NDRG1 CTR9 ENSG00000241946 ARHGEF4 CNOT7 DMPK FOXL2NB JAM3 USP25 CR559946.2 AMER3 ENSG00000255790 ZNF652-AS1 MYMX
PRR15L ENSG00000224220 PDHX SLITRK5 SUN3 FANCM ANKRD10 ANGEL2 ENSG00000281855 PREP-AS1 RPL35AP RNA5SP195 HMOX1 TUBAP11 TMEM255A AC096745.2 ADAM2 ENSG00000240156 KCNK15 MEI1 NDUFS2 VPS50 MCM10 ENSG00000279143 ENSG00000180071
ENSG00000283023 HOXA13 AC011816.2 TOMM20P2 MTND3P13 VPS33A AL031768.1 KIAA0586 POM121L2 GPN1 SPHK2 AL807740.1 ENSG00000254348 METTL6 C1QA MIR33B HOMEZ ART3 CYP51A1 RPS15P6 STRAP FAM76AP1 ENSG00000235079 AL139142.1 GPIHBP1
PELP1-DT BCKDHB UBE2Q2P6 AC126768.1 AC233280.1 AC104365.3 ENSG00000244065 AC008799.2 RPS17P1 AC010307.3 ENSG00000239831 CCDC178 RNF149 CHST11 ACAA2 AC012506.2 SNCB SMIM29 PCP4 RN7SL399P ILK ENSG00000226862 CCL3L3 KRTAP10-6 TBKBP1
GRID2 ACTR3B FAM81B RNU6-935P ENSG00000259826 AC009996.1 ZNF441 MAP3K4 AC002470.1 MIR298 AC100791.1 KIAA1143 CDCA4 KIF2C FAU ENSG00000275038 IMPA2 TRGJP2 SEPTIN7P11 EARS2 AC008741.1 ENSG00000280266 GP6 ENSG00000270475 ENSG00000213087
MAFA SYNGR3 UBE2U ENSG00000259685 EIF1AY DFFA ZC3H12A H3-3A MIR548J RPL23AP77 AC007493.2 ENSG00000259319 ZKSCAN5 ENSG00000217078 CSF2 AC021491.3 RPS14P6 AC022201.2 CROCC2 AC019118.2 MIR3170 RNU6-112P ENSG00000275908 AC079988.1 AC006115.1
HOOK1 PRKCE ZNF292 ENSG00000253666 PCGF3 TSPAN18-AS1 AC138028.6 AC026458.2 ENSG00000234283 ELAVL3 ENSG00000260302 KC877392.1 MRNIP SRSF7 ENSG00000256164 RN7SKP250 NFKBIL1 NDST4 RASAL2-AS1 ENSG00000225513 LINC01993 RNF138P2 RPL15 FMC1 HELT
AC104521.1 LINC00676 SEPTIN11 SLC25A19 AL450344.3 SNRPN ENSG00000223398 CTBS LINC00682 UBE4B CDCA8 ENSG00000256725 MARVELD2 VTRNA2-1 H1-2 ENSG00000214195 ENSG00000253186 DDX43P3 HMGCL Z96074.1 FKBP11 ENSG00000280438 AGBL4 CLEC12A-AS1 TERF2
ST7L KIR2DP1 PLK5 DUSP2 COL18A1-AS1 UTP18 AC145423.2 ENSG00000238042 ENSG00000250354 LHFPL1 RPL9P17 LRRC51 G3BP1 ZKSCAN2 AC004882.2 AC003101.2 LINC00554 FER1L6-AS1 PEBP4-AS1 ENSG00000236963 TUB RBM26 ENSG00000214546 AL031848.2 AVPR2
MMP7 ENSG00000235371 ENSG00000283208 ADAM22 SEMA3F DHX9 CAPN14 AC008655.2 ENSG00000277081 MIR708 PRKAB1-AS1 CHL1 LINC01586 RPH3AL-AS1 OTOGL SMTNL2 ENSG00000224988 ENSG00000249590 XPO4 LOC105377543 DPH5-DT ING3 TRBJ2-7 ENSG00000255730 SEMA6B
CAMK4 ENSG00000242244 ENSG00000229519 CTAGE14P NEK7 PRKG1 POLRMTP1 POGZ POMT1 HSPD1 ADAMTS13 ALKBH2 ENSG00000235286 ENSG00000223653 ENSG00000253493 LINC01874 TMEM198 FZD4 AC026495.1 ZSWIM2 TMEM101 STX18 ZNF324 ENSG00000270960 CHCHD2P5
ENSG00000197099 SLC25A36P1 ENSG00000237073 BBS2 ENSG00000244061 ABCC8 NT5DC3 SNORD114-30 TMEM205 AC003035.2 SNX21 TOM1L1 AL356859.1 SLIT1 ZMIZ1 ENSG00000270090 KIAA0232 AC017053.1 LOC101928596 LOC124904434 ENSG00000279708 ENSG00000270673 ZC3H18 RAP1A RSKR
ENSG00000211673 POFUT3 ENSG00000249599 PLAU SLC27A1 PNPLA4 CCDC102B EI24 HSPH1 TAOK1 ENSG00000260170 EEF1DP5 AL355095.1 ENSG00000277757 PGLYRP1 NUCLEOLIN ENSG00000275134 HOTAIRM1 CCL19 AC079310.1 AC074389.3 AC002094.4 ZNF577 ACTE1P ENSG00000227028
ENSG00000280265 WNK2 MRPS6 ERP29 C1QTNF1-AS1 ZNF90 GSE1-AS1 SLC35A1 LINC00960 CRTAM LINC03057 INPP5K AC135050.4 SLC18A2 RNF4 LINC02982 CBX7 AC010504.1 TUBA1C RTN4R AC016396.2 ENSG00000274064 ENSG00000255465 SPOCK2 UBE2DNL
ENSG00000283197 ENSG00000253924 IGDCC3 AC006159.1 ATXN7L3B ENSG00000235522 ENSG00000247049 AL606970.2 ENSG00000252989 KRT19 COMMD7 AARD PXN ENSG00000270897 MIAT AC078778.1 AC017048.2 ENSG00000213060 UMOD ENSG00000240535 ABCF2P1 FBXO4 BORCS5 BCRP2 HRCT1
ENSG00000226443 CCDC127 TMLHE SACS ENSG00000275395 SH3BGRL3 ENSG00000122043 EPB41L4B GPS2 SLC43A1 HAS2-AS1 ENSG00000234174 GPR153 CAMLG RN7SL635P ATP1B3 ENSG00000227397 ENSG00000248821 CUX1 DUSP16 NEU4 NDUFV2-AS1 SPMIP8 RNU6-612P ZNF561-AS1
ENSG00000272068 LOC105372738 LOC391092 ODAD4 POMT2 LOC105376805 RPL7L1P9 CBLL1-AS1 AL162431.1 HAUS4 ENSG00000243498 ENSG00000241907 JOSD1 LINC01074 MIR6814 LINC02889 AL109935.1 TMEM119 SHISA3 RIGI LRRK2 SOCS3 SLC30A4 ENSG00000248511 ANO6
SPRING1 CRIM1 SNORD58B PKP4-AS1 SBSPON ENSG00000278993 AC090692.1 RPL23AP79 MIR6080 BICC1 AC006159.2 QTMAN-AS1 RNU6-169P GTF2I THBD SLC25A2 LOC100422334 JAGN1 ENSG00000213763 DCUN1D5 SIX5 AHCYP5 LOC107984574 XNDC1N ENSG00000218180
ITFG2 KLHL34 TRAV7 TADA2A MNAT1 IGSF10 LINC02028 H2BC13 BICRA SDC1 SPEG GXYLT1 ZNF562 UBXN8 PCID2 DBH ENSG00000250362 TBXAS1 AC126365.1 M6PR Z99758.1 CDCA7 LINC01960 ENSG00000226668 CLCA1
GLE1 AL117336.1 HNRNPUL1 INO80B MYZAP KLHL25 LOC100129844 PMS2P4 ELF5 SLC22A5 COL6A6 DOCK7-DT ENSG00000274798 PDIA2 A2M ENSG00000268153 ENDOV ENSG00000219565 ENSG00000260342 ENSG00000130703 MYBPC2 ENSG00000277422 HDAC3 ANO8 AC147651.3
ENSG00000283529 FAM162A CLN6 LRRC55 AC026688.2 BTK LAPTM4B GRB7 CPSF7 ENSG00000203307 GLIS3 ENSG00000228144 L1CAM DICER1-AS1 CNN1 ENSG00000198454 DLG3 ENSG00000264116 PSME3 TACC3 MIR5680 RPS21-DT DSCAM ENSG00000261054 AC007283.1
AC018653.3 ZBTB17 LINC00393 ENSG00000259581 IL11RA ZBTB12 ENSG00000248590 ANKRD34A PTPRA FBXO41 PRR19 CPLX2 LOC101927914 AC134312.4 YIPF5 KCNE4 GLYATL1 ENSG00000258677 C2orf15 NCKAP5L SRGAP2 RNA5SP423 GPR15LG NIPSNAP2 CDK17
ZSWIM6 PLA2G12A CIBAR1P2 PATL1 SLFNL1-AS1 RAP1GAP2 ENSG00000199730 GALK2 AC007923.4 ENSG00000275772 PLEKHG4 RGS1 RWDD4 CSNK1A1P1 MSANTD4 AC012313.7 ENSG00000250654 ENSG00000249887 AC079799.1 MIR181D LINC01485 AMHR2 PUDP LOC100421093 SMIM17
ENSG00000180867 LOC101927377 BOD1 ENSG00000280449 ENSG00000256925 SCYL3 NFE2L1 TMEM106C LGALS3BP MED4 ENSG00000235665 RPS15P7 LOC105378482 GATA4 SERTAD1 PRKD3 PRSS3P1 STX8 CLU HS1BP3 AC133485.3 DLGAP2 RPL17P6 GLRX5 LOC102724637
IL7 FOXR1 ENSG00000226515 MIR4779 ENSG00000267662 AP002807.1 SNORA70H OPA3 LINC02154 GPRC5D-AS1 AC073657.1 ENSG00000213608 CFAP206 LOC124900377 AL117379.1 RTRAF LINC01954 MIR4663 IGBP1C ACTB TRPT1 ENSG00000170919 ZNF625 ENSG00000231566 KRT16
KRABD1 LINC00517 DDI2 DDX11L5 ST6GALNAC3 LDB1 FTLP18 CHURC1 TNFRSF6B PIK3CD-AS2 HMBS TCF24 LINC01962 ADM2 RHBDL1 TRIM59-IFT80 ZNF432 ENSG00000241859 ENSG00000242411 CADM2 ENSG00000257319 PTPRG LOC100129734 MIR4757 AL590822.2
PLAAT5 LINC01785 CPNE9 PCYT1B DCAF11 MAGED1 FCN3 SAMD9 KCTD11 SNORA73 ENSG00000281676 ENSG00000258983 HENMT1 SLC7A7 C1orf35 H2BC8 LINC01270 MAPK7 NHLRC4 PSMD5 PARVA RNASEH2C ENSG00000223403 CCDC81 NIPA2
ENSG00000219993 LINC01815 NABP1 LINC02615 ENSG00000269145 AOC4P IFNA1 ZMIZ1-AS1 EDN2 MIS18BP1 ENSG00000235619 PFDN5 BRD7P1 RNU6-678P ENSG00000224172 SPATA18 ENSG00000225046 TTPAL ENSG00000234703 ARHGAP9 AL365181.1 LOC124900271 MEOX2 ENSG00000259132 ARHGAP30
EBF4 MIR425 HACD3 ANKDD1A MAGT1 AC242426.3 ENSG00000238837 SNORD13P3 EVA1B ENSG00000213438 MIR4730 ENSG00000278965 NCAPD2 ENSG00000236816 SAMD8 PSMC1P9 SYNJ2-IT1 FAM86MP CYP2C61P AC078929.1 AC139530.1 ZNF354B ENSG00000228143 RORA C11orf58
DDN ARPIN-AP3S2 DEK AL009181.1 ENSG00000280326 ABHD17A MIR193BHG LOC124907725 HIKESHI PALS2 SLC41A2 COL6A4P1 NR3C2 VTI1B TRIM4 KCNAB2 RBMS1 RILP ENSG00000253676 IGHVII-49-1 TUBE1 MUC3A CCDC86 TUBGCP5 ENSG00000203397
UTP11 RHOD RALGDS SOCS6 POP5 NPDC1 IGKV2-4 ATP6V0B DGCR10 DUSP5 ENSG00000277809 PDE1B ENSG00000232909 AC003991.1 GLIS2-AS1 ENSG00000180385 APOBEC3B AC090983.1 RN7SL82P LINC02202 CARMIL1 AC005828.2 AC009630.2 MIR4673 TMEM253
PPFIA1 ZBTB39 STX17 SRSF8 TIMP1 AL136172.1 ENSG00000253126 LINC02613 KCNS2 ENSG00000232407 ZNF862 AC092354.1 PLRG1 DPY30 KANSL1-AS1 GUCY1A1 DHX37 FAM149DP FZD4-DT ENSG00000260828 ENSG00000283064 EED ENSG00000267375 RPL23AP82 LOC646548
CFLAR-AS1 HMGB2 ENSG00000255123 ENSG00000197376 RNU6-1087P NLRP6 ENSG00000126861 AC115102.1 SKIC2 EPS8 PRMT3 AC123023.1 ABHD6 TPTE MIR3161 ATP13A4 EPHA4 GCLC FBXO47 ENSG00000177173 TTLL3 KIAA0825 GPBP1L1 ENSG00000225169 TREM2
AL160408.2 ORM2 ZNF320 PTPRR HSBP1 AC108721.1 SNX30-DT AC012322.1 RWDD3-DT ENSG00000260782 ENSG00000254481 LRRC4C NRDE2 MRC2 NUDT15 RPL7L1P8 UBL7 NXNL2 TMT1A LINC00939 ANKRD1 RAP2A WBP11 GON4L MROH1
AL110115.2 A1BG AC144831.1 FAM66B AC023442.3 ENSG00000259316 SMC5 CCDC124 NAA10 BLACE LINC01304 HEATR1 RPL9P6 UGT2A3 AGPS SLC60A1 LINC01281 CCDC92 PIEZO1 ENSG00000223559 AC112484.1 SMIM29-AS1 ENSG00000248448 NMRK1 ZNF776
PCDH20 ENSG00000251437 RPS3A AL592431.1 AL138963.1 AL590705.1 MYO15B FAM13A ENSG00000242759 RNU1-2 TIGIT PSMF1 COP1P1 ENSG00000261691 NDUFAF5 FUCA2 ENSG00000226659 AC073314.1 ELP6 SUFU ERGIC2 JTB-DT UBAC1 HOXA-AS3 VPS37D
MPP2 TRIM11-AS1 ENSG00000239607 OR56B3P NYAP1 SH2D7 EMC2 ENSG00000223899 AC018680.1 ENSG00000236834 RARS2 DENND5B DRG1 RN7SKP193 GAB2 AL049594.1 PPID MIR3684 MIR4672 ENSG00000238266 PREX2 SCFD2 SPATA2L HOXD11 AC103724.3
ENSG00000253853 LSM7 PALS1 EVPL KAT8 ENSG00000232528 TAF4B FAM3D EIF5B VARS2 TRGV9 LOC101927344 ENSG00000251675 HIP1 RPL9P28 LOC652549 ENSG00000258944 RNU6-57P LOC100505942 DMWD ENSG00000224418 SLC24A2 EFHD2 LINC01494 ENSG00000228002
ZNF517 ZNF696 ENSG00000234004 AC003685.1 NHERF1 PSMB4 ENSG00000253266 LOC100421527 HDAC1 ENSG00000247324 AL353801.3 ARHGAP27P1-BPTFP1-KPNA2P3 USP24 TEX10 SNUPN AC134312.2 DPYSL2 TUBBP1 VIT TRBV5-3 BBS1 AL356055.1 COTL1 SAXO2 RMST
AL133240.1 RGMB-AS1 CXXC4 CCT6P2 QRICH2 NPY5R ENSG00000228043 TRPS1 ZNF23 SEC24D IMPA1 LOC124901409 KRT18P57 CDK5R1 AKT3 ENSG00000271849 PET117 ENSG00000267166 MIEF1 TM2D3 CLMAT3 BLOC1S5-TXNDC5 ENSG00000218313 RN7SL657P FABP4
EXOSC9 DNAJB5-DT CMKLR1 MIR595 POT1 RNU1-134P MSGN1 ENSG00000273904 ENSG00000258380 RPL36A-HNRNPH2 ENSG00000279699 MIR5588 POPDC2 ENSG00000279183 ENSG00000260018 ENSG00000226510 AP2M1 LINC02288 GPHA2 SNORA13 ENSG00000223475 Z83851.2 AGBL1-AS1 ELOB ENSG00000259440
EMILIN2 NUBP1 DTX2 EGR1 BRIP1 ENSG00000250508 ME3 CATSPER4 SNORA31B ZNF839 LINC01287 VPREB1 ZSCAN32 ENSG00000267452 LDHC DBF4 ENSG00000277916 DLST ECH1 GUSBP11 STK32B ENTPD5 WRN PLCD1 EXTL1
NREPP2 LINC01910 TUBAP4 ENSG00000279136 AC020656.1 ENSG00000248336 TNIP2 TBC1D8-AS1 RBM27-POU4F3 CXCR2 STEAP2 AC090213.1 ENSG00000255054 SCN1A ENSG00000248693 ZNF331 ENSG00000229015 LINC00996 ZSCAN23 RNU6-339P RNU6-446P LRWD1 ENSG00000253653 RPS2P1 TJP3
USP43 C3orf49 LSS TSPAN8 AL135786.2 LINC02377 HIVEP3 AL133467.2 RAB11FIP1 UMLILO MGAT4D ENSG00000255951 KLF10 NEFM PARD6G AL591167.1 SENP5 PHAF1 AC092295.1 PDHA1 SLC16A1 ENSG00000243349 EN2 ISCU EFCAB14
ALOX12P2 ENSG00000251680 RRN3P1 LTB DNAJC30 LOC110467523 TPT1 OR7C1 ECE2 JMJD6 MSMP ZNF56P ENSG00000118976 LINC01359 ZNF510 CPEB2-DT SNORA44 NAGPA AL158071.4 AKR1A1 SPAG8 ENSG00000271353 GTF3C2 GRIN2C ENSG00000282682
ENSG00000224079 VKORC1L1 MIR5589 VDAC1P9 ENSG00000240875 NOVA1 ENSG00000106540 AC005828.4 SLC13A4 USE1 ERAP2 MISO1 PPP1R14B-AS1 ESRRB ACTMAP ROGDI AMMECR1 ENSG00000235214 AC011824.1 MIR6720 MILIP NICOL1 YPEL3 RNU6-560P MAGEF1
ENSG00000244124 AL391863.1 TTC36 TRAJ10 BRD7P2 LLPH-DT NTSR1 GPAT3 LOC105372058 ENSG00000274086 AC103952.1 SIRT2 SOX30 AGTRAP ENSG00000258440 AP000915.2 NFE2 AC079315.1 ZNF852 AC007029.1 ENSG00000249116 ENSG00000249215 MITF SEMA4G ENSG00000231070
SERPINB1 ENSG00000227436 DKK1 GRHL1 ENSG00000278020 ENSG00000262879 FARP2 ENSG00000241790 ACAT1 POGLUT1 CXXC1 ENSG00000215720 COL22A1 SUPT16H ENSG00000217825 SLC5A2 AFF4-DT AL445490.1 PRKCZ-AS1 ZNF449 ENSG00000248740 VCPKMT PKM MIR101-2 L3MBTL1
SEC22A AC011676.4 MIR4727 AMOTL2 SLC7A1 ENSG00000233038 ENSG00000119812 CTSB ENSG00000259162 MAF1 MYO7A ENSG00000253799 AC087623.3 ENSG00000238049 ACTG1P25 ENSG00000238018 FIGNL1 DNAH11 KIAA0040 ENSG00000225762 CD72 ULK2 VCAM1 CCL16 ALX1
AC016405.2 TMEM79 RPL28 ENSG00000249540 FCGR2A FBXL15 AC039056.1 MNMIP1 RMND5A SPATA1 AZI2 UGDH-AS1 AC114980.1 XKR8 EPHA5-AS1 RPF2P1 AC027682.5 ANO10 B4GALT3 ENSG00000279021 MAFB WIPI2 SMG1P3 FYCO1 SMPDL3A
ENSG00000259434 ARL13B TEAD1 F5 ANGPTL1 ZNF385D-AS2 SPHKAP CLSPN NUDT22 MRPL11 KNSTRN ENSG00000274051 ENSG00000228530 FTCD-AS1 E2F3 CHST14 ENSG00000267292 CCL3 ENSG00000277694 ERCC6L2 HAS1 ENSG00000279296 LRRC69 AC104985.1 AL645924.1
